Organism: Canis lupus familiaris
Source: Gene Ontology annotations
Aspect: molecular function
Evidence codes: IBA biological aspect of ancestor; IEA electronic annotation

Genes annotated directly (4):
- MXI1 (MAX interactor 1, dimerization protein): contributes to, IEA
- PPARD (peroxisome proliferator activated receptor delta): enables, IEA; IBA
- MXD3 (MAX dimerization protein 3): contributes to, IEA
- E2F6 (E2F transcription factor 6): contributes to, IEA | enables, IEA

Genes annotated directly: enables, IEA (160):
ZNF652 PRDM1 SNAI3 HOXB8 ZNF566 POU4F2 ZNF485 GZF1 ETV3 NR2C1 TBX15 MSC SKI HMX1 SPI1 FOXK2 SNAI2 ZNF892 ZBTB8A MAFK ZNF789 GATA3 ZNF281 JUN ZNF263
NR2F6 NACC2 ZNF408 ZNF619 VSX2 ZNF217 GLIS2 DLX4 FOXP1 TCF7L2 BCL6 HIC1 PRDM16 ZNF239 PLAGL2 ZEB1 ZFP92 TCF21 CDX2 SMAD5 NEUROG3 PRDM2 HEY1 CUX2 ZNF148
NR2E1 ZNF750 RELA GSC HEY2 E2F8 NR1D1 HES5 ZNF219 HELT ZBTB18 ZBTB7A PRDM12 HES6 NKX6-2 ZSCAN16 ESRRA PURA POU4F1 ZFP90 HOXA2 EN1 VAX1 SCRT1 LOC102155336
NR1D2 ETV6 ZFHX3 CREM ASCL5 ISX NKX3-2 HAND1 FOXS1 ZNF772 ZBED6 PAX4 FEZF2 FOXR1 SP3 ATF3 BHLHE41 PRRX1 NFATC4 BATF3 PLAG1 ZNF175 ASCL1 YY1 HHEX
PROX2 LOC100684878 E2F7 NFATC2 BHLHE40 ZNF140 ETS2 GFI1 CC2D1B ZNF391 MNT SP5 HIVEP1 CREB3L1 SAMD7 TCFL5 TBX2 IRF3 ZBTB46 FERD3L GLIS1 A0A8I3MJY7 NKX6-3 TBX21 BCL11A
PROX1 ZNF668 SOX30 BACH2 DACH1 HOXD9 CC2D1A HINFP ERF OTP ASCL2 NR3C1 NFE2L3 FOXO3 BACH1 MSX1 HEYL OVOL1 ZBTB4 ASCL4 NFATC3 FOXK1 IRX3 PRDM5 MLXIPL
CTCF NFX1 SKIL LOC102156679 HOXB13 DMBX1 TFAP2C POU6F1 GTF2IRD1 ZFP14

Genes annotated directly: enables, IBA; IEA (22):
- A0A8I3MSZ9
- AEBP1 (AE binding protein 1)
- FOXP2 (forkhead box P2)
- FOXP3 (forkhead box P3)
- FOXP4 (forkhead box P4)
- HESX1 (HESX homeobox 1)
- INSM2 (INSM transcriptional repressor 2)
- KCNIP3 (potassium voltage-gated channel interacting protein 3)
- LOC100682666 (RE1-silencing transcription factor-like)
- PLAGL1 (PLAG1 like zinc finger 1)
- PPARA (peroxisome proliferator activated receptor alpha)
- PPARG (peroxisome proliferator activated receptor gamma)
- REST (RE1 silencing transcription factor)
- SNAI1 (snail family transcriptional repressor 1)
- TGIF1 (TGFB induced factor homeobox 1)
- ZBED2 (zinc finger BED-type containing 2)
- ZBTB14 (zinc finger and BTB domain containing 14)
- ZBTB16 (zinc finger and BTB domain containing 16)
- ZBTB32 (zinc finger and BTB domain containing 32)
- ZBTB5 (zinc finger and BTB domain containing 5)
- ZGPAT (zinc finger CCCH-type and G-patch domain containing)
- ZNF606 (zinc finger protein 606)

Genes annotated directly: enables, IBA (38):
A0A8I3MEU5, A0A8I3ML65, A0A8I3MSC0, A0A8I3MSW4, A0A8I3MT66, A0A8I3MTG6, A0A8I3MTI1, A0A8I3MUU5, A0A8I3MV54, A0A8I3MYD1, A0A8I3P8M2, A0A8I3RS26, BCL6B, HIC2, LOC100684414, LOC111089988, LOC119870876, LOC484559, LOC486787, PATZ1, TGIF2, TGIF2LX, ZBTB12, ZBTB20, ZBTB25,
ZBTB37, ZBTB6, ZC3H4, ZC3H6, ZKSCAN7, ZNF182, ZNF333, ZNF554, ZNF572, ZNF648, ZNF662, ZNF674, ZNF746

GO term: DNA-binding transcription repressor activity, RNA polymerase II-specific
A DNA-binding transcription factor activity that represses or decreases the transcription of specific gene sets transcribed by RNA polymerase II.
Identifier: GO:0001227
Synonyms: RNA polymerase II transcription regulatory region sequence-specific DNA binding transcription factor activity involved in negative regulation of transcription; transcriptional repressor activity, RNA polymerase II transcription regulatory region sequence-specific DNA binding
Parent terms: is a DNA-binding transcription factor activity, RNA polymerase II-specific; is a DNA-binding transcription repressor activity
